# antigen processing and presentation of exogenous peptide antigen via MHC class II

Organism: Macaca mulatta
Source: Gene Ontology annotations
Aspect: biological process
Evidence codes: IBA biological aspect of ancestor; IEA electronic annotation

The process in which an antigen-presenting cell expresses a peptide antigen of exogenous origin on its cell surface in association with an MHC class II protein complex. The peptide antigen is typically, but not always, processed from a whole protein.

Genes annotated directly (6):
- MAMU-DRA (major histocompatibility complex, class II, DR alpha): involved in, IBA; IEA
- MAMU-DMA (major histocompatibility complex, class II, DM alpha): involved in, IBA; IEA
- PIKFYVE (phosphoinositide kinase, FYVE-type zinc finger containing): involved in, IEA
- CTSS (cathepsin S): involved in, IEA
- CTSE (cathepsin E): involved in, IBA; IEA
- LGMN (legumain): involved in, IEA

Genes annotated directly: involved in, IBA (10):
- A0A5F8AH81
- A0A5F8AMA2
- A0A5F8ASX1
- B2M (beta-2-microglobulin)
- F7DKI0
- LOC114670534 (immunoglobulin lambda-like polypeptide 1)
- MAMU-DOA (major histocompatibility complex, class II, DO alpha)
- MAMU-DPA (major histocompatibility complex, class II, DP alpha)
- Mamu-DPA1
- MAMU-DRB1 (MHC class II antigen, Mamu-DRB1)

Identifier: GO:0019886
Synonyms: exogenous peptide antigen processing and presentation via MHC class II
Parent terms: is a antigen processing and presentation of exogenous peptide antigen; is a antigen processing and presentation of peptide antigen via MHC class II
